# T cell, Lymphoid tissue

Organism: Homo sapiens
Source: CellMarker 2.0
Tissue: Lymphoid tissue
Condition: normal

Marker genes (9):
- CD8A (CD8 subunit alpha): reported as CD8; experiment (PMID 11842977)
- CD4 (CD4 molecule): experiment (PMID 11842977)
- CD3: experiment (PMID 11842977)
- CD7 (CD7 molecule): experiment (PMID 30784598)
- IL7R (interleukin 7 receptor): reported as CD127; experiment (PMID 30784598)
- CD5 (CD5 molecule): experiment (PMID 30784598)
- ITGAL (integrin subunit alpha L): experiment (PMID 30784598)
- CD3D (CD3 delta subunit of T-cell receptor complex): experiment (PMID 31010835)
- CD3ε: experiment (PMID 32473779)

Cell Ontology: CL:0000084
Papers: Developmental stages of tertiary lymphoid tissue reflect local injury and inflammation in mouse and human kidneys. Kidney international 2020 (PMID 32473779) | T and B cell repertoire in gastric lymph follicles in children with Helicobacter pylori infection. Pediatric pathology & molecular medicine 2002 (PMID 11842977) | Mass Cytometry Analysis Reveals that Specific Intratumoral CD4 + T Cell Subsets Correlate with Patient Survival in Follicular Lymphoma. Cell reports 2019 (PMID 30784598) | Single-Cell Lymphocyte Heterogeneity in Advanced Cutaneous T-cell Lymphoma Skin Tumors. Clinical cancer research : an official journal of the American Association for 2019 (PMID 31010835)
